Organism: Sus scrofa
Source: Gene Ontology annotations
Aspect: molecular function
Evidence codes: IEA electronic annotation

Genes annotated directly (2):
- SUV39H2 (SUV39H2 histone lysine methyltransferase): enables, IEA
- DNMT1 (DNA methyltransferase 1): enables, IEA

GO term: histone H3K14ub reader activity
A histone reader that recognizes a histone H3 ubiquitinated at lysine 14.
Identifier: GO:0140258
Synonyms: H3-K14ub reader activity
Parent terms: is a histone H3 reader activity
